CLARITHROMYCIN
Homo sapiens, Probes & Drugs

Targets (24):
- GABRG2 (gamma-aminobutyric acid type A receptor subunit gamma2): biochemical pActivity 9.19
- MAPK1 (mitogen-activated protein kinase 1): biochemical pActivity 5.4
- GABRA6 (gamma-aminobutyric acid type A receptor subunit alpha6): biochemical pActivity 9.19
- GABRA2 (gamma-aminobutyric acid type A receptor subunit alpha2): biochemical pActivity 9.19
- CYP3A4 (cytochrome P450 family 3 subfamily A member 4): biochemical pActivity 5.26
- GABRD (gamma-aminobutyric acid type A receptor subunit delta): biochemical pActivity 9.19
- GABRE (gamma-aminobutyric acid type A receptor subunit epsilon): biochemical pActivity 9.19
- GABRA3 (gamma-aminobutyric acid type A receptor subunit alpha3): biochemical pActivity 9.19
- GABRA5 (gamma-aminobutyric acid type A receptor subunit alpha5): biochemical pActivity 9.19
- RPLJ: inhibitor
- AR (androgen receptor): biochemical pActivity 4.54
- GABRP (gamma-aminobutyric acid type A receptor subunit pi): biochemical pActivity 9.19
- SLCO1B3 (solute carrier organic anion transporter family member 1B3): inhibitor; cellular pActivity 5.48
- ABCB1 (ATP binding cassette subfamily B member 1): cellular pActivity 4.62
- KCNH2 (potassium voltage-gated channel subfamily H member 2): inhibitor; biochemical pActivity 4.28; cellular pActivity 4.36
- GABRB2 (gamma-aminobutyric acid type A receptor subunit beta2): biochemical pActivity 9.19
- GABRA1 (gamma-aminobutyric acid type A receptor subunit alpha1): biochemical pActivity 9.19
- GABRQ (gamma-aminobutyric acid type A receptor subunit theta): biochemical pActivity 9.19
- GABRB1 (gamma-aminobutyric acid type A receptor subunit beta1): biochemical pActivity 9.19
- GABRA4 (gamma-aminobutyric acid type A receptor subunit alpha4): biochemical pActivity 9.19
- GABRG1 (gamma-aminobutyric acid type A receptor subunit gamma1): biochemical pActivity 9.19
- GABRB3 (gamma-aminobutyric acid type A receptor subunit beta3): biochemical pActivity 9.19
- SLCO1B1 (solute carrier organic anion transporter family member 1B1): inhibitor; cellular pActivity 5.51
- GABRG3 (gamma-aminobutyric acid type A receptor subunit gamma3): biochemical pActivity 9.19
